Organism: Macaca mulatta
Source: Gene Ontology annotations
Aspect: biological process
Evidence codes: IEA electronic annotation

Genes annotated directly (1):
- HYAL3 (hyaluronidase 3): involved in, IEA

GO term: ovarian follicle atresia
A periodic process in which immature ovarian follicles degenerate and are subsequently re-absorbed.
Identifier: GO:0001552
Parent terms: is a developmental process involved in reproduction; part of female gonad development
